# TG(22:5(4Z,7Z,10Z,13Z,16Z)/22:5(7Z,10Z,13Z,16Z,19Z)/22:5(7Z,10Z,13Z,16Z,19Z))

Organism: Homo sapiens
Source: Harmonizome dataset HMDB Metabolites of Enzymes
Set type: metabolite
Association: protein-metabolite associations by manual literature curation
Measurement: association by literature curation

Genes (34):
- MOGAT3 (monoacylglycerol O-acyltransferase 3)
- PLB1 (phospholipase B1)
- CPT1A (carnitine palmitoyltransferase 1A)
- CPT2 (carnitine palmitoyltransferase 2)
- CD36 (CD36 molecule (CD36 blood group))
- P4HB (prolyl 4-hydroxylase subunit beta)
- CETP (cholesteryl ester transfer protein)
- PNLIPRP1 (pancreatic lipase related protein 1)
- APOA5 (apolipoprotein A5)
- MTTP (microsomal triglyceride transfer protein)
- APOE (apolipoprotein E)
- PNPLA4 (patatin like domain 4, phospholipase and triacylglycerol lipase)
- CES1 (carboxylesterase 1)
- LIPA (lipase A, lysosomal acid type)
- PNPLA3 (patatin like domain 3, 1-acylglycerol-3-phosphate O-acyltransferase)
- LIPF (lipase F, gastric type)
- PNLIP (pancreatic lipase)
- CPT1B (carnitine palmitoyltransferase 1B)
- LPL (lipoprotein lipase)
- MOGAT1 (monoacylglycerol O-acyltransferase 1)
- MGLL (monoglyceride lipase)
- CEL (carboxyl ester lipase)
- DGAT1 (diacylglycerol O-acyltransferase 1)
- DGAT2 (diacylglycerol O-acyltransferase 2)
- SLC27A1 (solute carrier family 27 member 1)
- APOA1 (apolipoprotein A1)
- LIPG (lipase G, endothelial type)
- LIPE (lipase E, hormone sensitive type)
- APOB (apolipoprotein B)
- MOGAT2 (monoacylglycerol O-acyltransferase 2)
- LIPC (lipase C, hepatic type)
- APOA4 (apolipoprotein A4)
- PNLIPRP2 (pancreatic lipase related protein 2 (gene/pseudogene))
- APOC3 (apolipoprotein C3)

Link: http://www.hmdb.ca/metabolites/HMDB55130
